# fibronectin

Organism: Homo sapiens
Source: Harmonizome dataset Phosphosite Textmining Biological Term Annotations
Set type: biological term
Association: protein-biological term associations by occurrence of biological term in abstracts of publications describing phosphosite on protein
Measurement: association by text-mining

Genes (95):
- ABI1 (abl interactor 1)
- AKT1 (AKT serine/threonine kinase 1)
- ARAP3 (ArfGAP with RhoGAP domain, ankyrin repeat and PH domain 3)
- ARHGAP24 (Rho GTPase activating protein 24)
- BAD (BCL2 associated agonist of cell death)
- BCAR1 (BCAR1 scaffold protein, Cas family member)
- CACNA1C (calcium voltage-gated channel subunit alpha1 C)
- CAMK2A (calcium/calmodulin dependent protein kinase II alpha)
- CAV1 (caveolin 1)
- CDK1 (cyclin dependent kinase 1)
- CFL1 (cofilin 1)
- CREB1 (cAMP responsive element binding protein 1)
- CRK (CRK proto-oncogene, adaptor protein)
- CRKL (CRK like proto-oncogene, adaptor protein)
- CSF1R (colony stimulating factor 1 receptor)
- CTTN (cortactin)
- DPYSL2 (dihydropyrimidinase like 2)
- DSTN (destrin, actin depolymerizing factor)
- DYNLRB1 (dynein light chain roadblock-type 1)
- EGFR (epidermal growth factor receptor)
- EIF4EBP1 (eukaryotic translation initiation factor 4E binding protein 1)
- ENG (endoglin)
- EPHB1 (EPH receptor B1)
- EZR (ezrin)
- FLOT2 (flotillin 2)
- FLRT1 (fibronectin leucine rich transmembrane protein 1)
- FOXO1 (forkhead box O1)
- FOXO3 (forkhead box O3)
- FSCN1 (fascin actin-bundling protein 1)
- GIT2 (GIT ArfGAP 2)
- GNG12 (G protein subunit gamma 12)
- GRK2 (G protein-coupled receptor kinase 2)
- GSK3A (glycogen synthase kinase 3 alpha)
- GSK3B (glycogen synthase kinase 3 beta)
- H3C1 (H3 clustered histone 1)
- IGF1R (insulin like growth factor 1 receptor)
- ITGA4 (integrin subunit alpha 4)
- ITGB1 (integrin subunit beta 1)
- ITGB1BP1 (integrin subunit beta 1 binding protein 1)
- ITGB3 (integrin subunit beta 3)
- ITGB4 (integrin subunit beta 4)
- JAK2 (Janus kinase 2)
- KCNMA1 (potassium calcium-activated channel subfamily M alpha 1)
- LAT (linker for activation of T cells)
- LCP2 (lymphocyte cytosolic protein 2)
- LIMK1 (LIM domain kinase 1)
- LPXN (leupaxin)
- MAP2K1 (mitogen-activated protein kinase kinase 1)
- MAPK1 (mitogen-activated protein kinase 1)
- MAPK14 (mitogen-activated protein kinase 14)
- MAPK3 (mitogen-activated protein kinase 3)
- MAPK8IP3 (mitogen-activated protein kinase 8 interacting protein 3)
- MET (MET proto-oncogene, receptor tyrosine kinase)
- MTOR (mechanistic target of rapamycin kinase)
- MYH9 (myosin heavy chain 9)
- MYL12B (myosin light chain 12B)
- MYL9 (myosin light chain 9)
- NACA (nascent polypeptide associated complex subunit alpha)
- PAK1 (p21 (RAC1) activated kinase 1)
- PDPK1 (3-phosphoinositide dependent protein kinase 1)
- PLCG1 (phospholipase C gamma 1)
- PLD2 (phospholipase D2)
- PPP1R12A (protein phosphatase 1 regulatory subunit 12A)
- PPP1R14A (protein phosphatase 1 regulatory inhibitor subunit 14A)
- PPP2CA (protein phosphatase 2 catalytic subunit alpha)
- PRKAA1 (protein kinase AMP-activated catalytic subunit alpha 1)
- PRKCA (protein kinase C alpha)
- PRKCD (protein kinase C delta)
- PRKD1 (protein kinase D1)
- PTK2 (protein tyrosine kinase 2)
- PTK2B (protein tyrosine kinase 2 beta)
- PTPN11 (protein tyrosine phosphatase non-receptor type 11)
- PTPRA (protein tyrosine phosphatase receptor type A)
- PTRH2 (peptidyl-tRNA hydrolase 2)
- PXN (paxillin)
- RAF1 (Raf-1 proto-oncogene, serine/threonine kinase)
- RBM17 (RNA binding motif protein 17)
- ROCK2 (Rho associated coiled-coil containing protein kinase 2)
- RPS6KB1 (ribosomal protein S6 kinase B1)
- SDC4 (syndecan 4)
- SGK1 (serum/glucocorticoid regulated kinase 1)
- SH2D3A (SH2 domain containing 3A)
- SHC1 (SHC adaptor protein 1)
- SMAD2 (SMAD family member 2)
- SMAD3 (SMAD family member 3)
- SORBS3 (sorbin and SH3 domain containing 3)
- SRC (SRC proto-oncogene, non-receptor tyrosine kinase)
- STAT3 (signal transducer and activator of transcription 3)
- TGFBR1 (transforming growth factor beta receptor 1)
- TGFBR2 (transforming growth factor beta receptor 2)
- TJP1 (tight junction protein 1)
- UBTF (upstream binding transcription factor)
- VCL (vinculin)
- WASF2 (WASP family member 2)
- ZAP70 (zeta chain of T cell receptor associated protein kinase 70)
